Gene set: hsa-miR-4323
Species: Homo sapiens
Database: Harmonizome dataset TargetScan Predicted Nonconserved microRNA Targets
Link: http://www.targetscan.org/cgi-bin/targetscan/vert_70/targetscan.cgi?mirg=hsa-miR-4323
Set type: microRNA
Association: target gene-microRNA associations predicted using nonconserved miRNA seed sequences
Measurement: association by computational motif search

Genes (484):
OPHN1, PTGFR, AMIGO2, CEACAM1, ME3, SLC39A1, RELN, ZNF333, CRB3, MCTS1, KSR1, RPL7L1, RANBP6, GZF1, FPR2, METTL4, STX11, TOPBP1, SLITRK5, RCN2, SH3YL1, HPS5, PARD3B, ZC3HAV1L, GRSF1,
HARBI1, CFAP97D1, RRP8, MEX3D, CNNM3, ATP13A4, PTPDC1, EIPR1, DHH, CIAPIN1, S1PR2, ZSWIM3, TAB2, TVP23B, RASGRP1, NEDD1, FIBIN, MAP2K1, FLG2, PIN4, WBP2NL, ZNF619, LIN28A, VAMP1, ASPN,
NEU3, TBK1, ROBO3, SERPINA5, KIAA0040, RIT1, EXOC6, TSPAN1, TMUB2, PTPMT1, CHST10, LDLRAD3, TMEM44, CSF1R, MARK4, RBCK1, GOLGA2, TRPV6, CAMTA1, SP6, POMGNT1, NASP, SMIM43, FBXO34, S100A9,
PDE4DIP, SPTBN1, SIRT3, FGD5, RBMXL1, AADACL3, GTF2I, ZDHHC9, CNN2, TMEM218, COBL, AK4, NXF3, FGF1, ESRP2, OPCML, PPM1M, SLC22A5, C1orf35, PI4K2A, MRPL51, SSTR1, PDCD1LG2, KNCN, SLC2A12,
DMRTB1, CELF6, TSLP, EXD2, SHISAL1, PRTG, NELFA, MXRA8, MYOM3, ABCF2, TAF5L, AGFG1, SLC25A44, ACHE, KLK2, TMEM94, PPP1R37, IP6K1, NTRK2, SYS1, CTPS2, C6orf120, TMEM255A, ARRB1, KRAS,
SEPTIN3, RHO, PPM1D, TREM1, RIC3, ZFYVE28, NUGGC, RALA, HACD3, TFCP2L1, TPH2, CHMP5, MRFAP1L1, SLC36A1, TSPAN14, SPRY3, PRKAA1, TLX1NB, GRIN2C, CREBBP, IFITM10, RABEP1, TMEM236, SYNPO, MYEOV,
CAPN12, SGSM1, KLHL41, CUL4A, BAHD1, F2RL2, OAS2, HID1, CLCC1, HDHD5, GNA15, SECISBP2, GGT6, VPS37D, TMEM220, FANCI, CEP44, NCOA5, MAGEE2, ARHGAP5, S100A7A, ELFN2, TNFRSF8, SRGAP2, PRDM2,
IMMP2L, BLTP3B, CA5B, VPS13B, PSAPL1, ISYNA1, TMPPE, HHLA1, MFAP5, SHQ1, LRATD1, FHIP1B, ITGA6, UBR1, C1orf198, SMIM14, MSS51, RPL10, RBP4, TIMMDC1, ZBTB7C, ATOH8, CIRSR, CNP, TNRC6A,
FAM163B, EPM2A, SCML2, RNF180, ZNF528, FCRL5, RFT1, RRM2B, ID1, EHHADH, TPBG, KIAA1671, ELK1, ZNF341, RPS10-NUDT3, LGALS8, SPRY4, FPR3, VPS41, DNMT3B, AFTPH, DPY19L1, NUDT3, REST, P2RX7,
GRIN1, ERICH3, ALG2, FBXO36, APLNR, SHISA3, CPOX, CCAR2, ABLIM2, KIF3B, OPALIN, CCNI2, KIF1B, CXCR5, WTAP, ARB2A, KIAA1549L, GSTM3, H3-5, LRAT, CCR1, RAB24, SFTPB, GPR65, GTPBP2,
KDM4C, PCDH11Y, ST3GAL3, PHLDB1, IER3, NHLRC2, SEPTIN4, ADAMTS17, GALNT11, TMEM164, ERCC8, STIM1, SIM2, PIK3CD, MTMR6, RER1, GFRA1, RPL13, LRIG2, SEMA3C, PRKRIP1, ARNT, USP36, PA2G4, CCDC40,
ZSWIM1, CHSY3, PPARA, TVP23C, IBA57, ADAMTS4, P2RY1, PEX5L, VDR, TRAK1, TRAM1, CYP11B2, GOLPH3, TEX261, DAAM2, PAQR7, TPO, FAN1, ZNF396, TMPRSS2, LMX1B, WDR20, GPR45, CPLX3, AATF,
OXCT1, TTC5, TMEM106C, CELSR1, MAGI1, THBD, CYB5R1, CTLA4, PIK3IP1, RPH3AL, ITGB3, CHP2, PLIN1, HOMER3, ACER2, C5orf24, INSM2, TPCN1, BCDIN3D, CTSL, CAV2, ALPK1, RNMT, KIAA2013, VPS72,
RAG1, ZNF502, NCBP2, GAB3, TMED6, ZNF589, IRF2, PTGDR2, ZBTB5, SIRPA, RPS24, TTPAL, KIF1A, ZRANB1, STIM2, BCCIP, CREB5, LY6G6C, KRT40, DEPTOR, ADAMTS19, LINC02898, RHEX, SLC6A2, CCDC117,
BIVM, PEX19, FERMT1, LCE2C, SLC15A4, NUDC, ASB9, CHCHD7, GATAD1, DISC1, APPL2, TBC1D23, INTS6L, FKBP1B, ZBTB41, ZFYVE21, PLIN5, BIN3, TC2N, RAX, DNAJC24, HUWE1, GALNT14, EPHA4, MRPL22,
COL3A1, NFKBIE, PCP4L1, HS6ST3, RLF, MASP1, LY6S-AS1, BMS1, LRRK1, ASRGL1, SART3, UBE2J1, RBMX2, SPATA9, FUZ, TRIM26, PUS7L, PPP4R4, DGLUCY, PTGS1, RPAP1, ARSB, C14orf93, GNAT1, IMP4,
CMTM4, SIRT6, MRPS27, MED27, ZNF623, DIAPH1, CSRNP1, ADAMTS14, KRT6C, PTPRJ, LOXL4, ISCA1, CSRP3, TMED9, NLRP8, CTNS, KLHDC8A, FZD2, ARPC4, AK1, MYO9A, RXRB, RCC1, TFDP2, STRADB,
PTPN14, ECHS1, GNPNAT1, ADGRF1, PELI2, TTLL3, CETP, SIX2, DCAF8, CCBE1, PTAR1, DHDDS, HOGA1, DNA2, BPGM, ZNF134, MAPK9, HDGF, DRD1, CHAMP1, MPHOSPH8, ITGB5, ZBTB24, DPP6, DOK2,
TNFRSF11A, POLR3F, PITHD1, ANK3, MED12L, GLE1, TSHZ2, FLNB, SYT2, OTUD7B, RAB15, MAN2B1, PTGER3, ARL16, SPMIP5, FBXO31, DEK, PLAC4, GPR61, GPLD1, TGFBI, SLX9, CYB5D1, PARP11, CXCR6,
NALF2, TLR7, RIMKLB, ULK3, TMEM260, SCPEP1, MAP3K12, FAM120C, PGRMC2
